Gene list: SAM1
Species: Saccharomyces cerevisiae
Database: YeastEnrichr library PPI Hubs BioGRID 2018
Set type: interaction partners of the named gene

Genes (108):
- ACO1 (aconitate hydratase ACO1)
- ACS2 (acetate--CoA ligase ACS2)
- AIM4 (Aim4p)
- ALD6 (aldehyde dehydrogenase (NADP(+)) ALD6)
- ARO1 (pentafunctional protein ARO1p)
- BFR1 (Bfr1p)
- BRE2 (Bre2p)
- BRE5 (Bre5p)
- CAF40 (CCR4-NOT core subunit CAF40)
- CDC10 (septin CDC10)
- CDC19 (pyruvate kinase CDC19)
- CDC28 (cyclin-dependent serine/threonine-protein kinase CDC28)
- CDC31 (centrin)
- CDC36 (CCR4-NOT core subunit CDC36)
- CLU1 (translation initiation factor 3 subunit CLU1)
- CMR1 (Cmr1p)
- CRM1 (exportin CRM1)
- DBP8 (ATP-dependent RNA helicase DBP8)
- DED81 (asparagine--tRNA ligase DED81)
- DHH1 (DExD/H-box ATP-dependent RNA helicase DHH1)
- EFT1 (elongation factor 2)
- ENP1 (snoRNA-binding rRNA-processing protein ENP1)
- ERG13 (hydroxymethylglutaryl-CoA synthase)
- FAP7 (nucleoside-triphosphatase)
- FAS1 (tetrafunctional fatty acid synthase subunit FAS1)
- GCN1 (Gcn1p)
- GFA1 (glutamine--fructose-6-phosphate transaminase (isomerizing) GFA1)
- GIS2 (mRNA-binding translational activator GIS2)
- GPM1 (phosphoglycerate mutase GPM1)
- HEK2 (Hek2p)
- HHF1 (histone H4)
- HIS4 (trifunctional histidinol dehydrogenase/phosphoribosyl-AMP cyclohydrolase/phosphoribosyl-ATP diphosphatase)
- HOG1 (mitogen-activated protein kinase HOG1)
- HSC82 (Hsp90 family chaperone HSC82)
- HSP78 (chaperone ATPase HSP78)
- KAP95 (karyopherin beta)
- KGD2 (dihydrolipoyl transsuccinylase)
- KIC1 (putative serine/threonine protein kinase KIC1)
- LCB2 (serine C-palmitoyltransferase LCB2)
- MAE1 (malate dehydrogenase (oxaloacetate-decarboxylating))
- MAT2A
- MKK2 (putative mitogen-activated protein kinase kinase MKK2)
- MLP2 (Mlp2p)
- MOB1 (Mob1p)
- MOT2 (CCR4-NOT core ubiquitin-protein ligase subunit MOT2)
- MYO1 (myosin 1)
- MYO2 (myosin 2)
- NOT3 (CCR4-NOT core subunit NOT3)
- NUP2 (nucleoporin NUP2)
- OTU1 (ubiquitin-specific protease OTU1)
- PFK1 (6-phosphofructokinase subunit alpha)
- PFK2 (6-phosphofructokinase subunit beta)
- PIM1 (ATP-dependent Lon protease PIM1)
- PSA1 (mannose-1-phosphate guanylyltransferase)
- PSK2 (serine/threonine protein kinase PSK2)
- PUF2 (Puf2p)
- PUF3 (mRNA-binding protein PUF3)
- REA1 (AAA family ATPase midasin)
- RET2 (coatomer subunit delta)
- RLP7 (Rlp7p)
- RPA135 (DNA-directed RNA polymerase I core subunit RPA135)
- RPB2 (DNA-directed RNA polymerase II core subunit RPB2)
- RPC82 (DNA-directed RNA polymerase III subunit C82)
- RPL10 (60S ribosomal protein uL16 RPL10)
- RPN1 (proteasome regulatory particle base subunit RPN1)
- RPN10 (proteasome regulatory particle base subunit RPN10)
- RPN11 (proteasome regulatory particle lid subunit RPN11)
- RPN2 (proteasome regulatory particle base subunit RPN2)
- RPS0B (40S ribosomal protein uS2 RPS0B)
- RPT5 (proteasome regulatory particle base subunit RPT5)
- RVB1 (RuvB family ATP-dependent DNA helicase pontin)
- SAM1 (methionine adenosyltransferase SAM1)
- SAM2 (methionine adenosyltransferase SAM2)
- SAM50 (SAM complex subunit SAM50)
- SBP1 (Sbp1p)
- SEC7 (Arf family guanine nucleotide exchange factor SEC7)
- SER1 (O-phospho-L-serine:2-oxoglutarate transaminase)
- SER3 (phosphoglycerate dehydrogenase SER3)
- SER33 (phosphoglycerate dehydrogenase SER33)
- SET1 (histone methyltransferase SET1)
- SGF29 (Sgf29p)
- SHM2 (glycine hydroxymethyltransferase SHM2)
- SLF1 (Slf1p)
- SRO9 (Sro9p)
- SSA1 (Hsp70 family ATPase SSA1)
- SSA2 (Hsp70 family chaperone SSA2)
- SSB1 (Hsp70 family ATPase SSB1)
- SSB2 (Hsp70 family ATPase SSB2)
- STE12 (homeodomain family transcription factor STE12)
- SUP35 (translation termination factor GTPase eRF3)
- TIF4631 (translation initiation factor eIF4G)
- TOM1 (E3 ubiquitin-protein ligase TOM1)
- TRP2 (anthranilate synthase TRP2)
- TRP3 (bifunctional anthranilate synthase/indole-3-glycerol-phosphate synthase)
- TUB1 (alpha-tubulin TUB1)
- TUB3 (alpha-tubulin TUB3)
- UBC
- UBI4 (ubiquitin)
- UBP3 (mRNA-binding ubiquitin-specific protease UBP3)
- URA2 (bifunctional carbamoylphosphate synthetase/aspartate transcarbamylase)
- URA7 (CTP synthase URA7)
- URN1 (Urn1p)
- VID24 (glucose-induced degradation complex subunit VID24)
- VID30 (glucose-induced degradation complex subunit VID30)
- VPS13 (membrane morphogenesis protein VPS13)
- WHI3 (mRNA-binding protein WHI3)
- YGK3 (serine/threonine protein kinase YGK3)
- YHR020W (proline--tRNA ligase)
